Gene list: Proteins Involved in Mucinous Ovarian Carcinoma
Species: Homo sapiens
Database: Enrichr library Elsevier Pathway Collection
Set type: genes taking part in a curated pathway
Resource: http://www.transgene.ru/disease-pathways/

Genes (43):
- AKT1 (AKT serine/threonine kinase 1)
- APAF1 (apoptotic peptidase activating factor 1)
- ATM (ATM serine/threonine kinase)
- BAX (BCL2 associated X, apoptosis regulator)
- BCL2 (BCL2 apoptosis regulator)
- BCL2L1 (BCL2 like 1)
- BRAF (B-Raf proto-oncogene, serine/threonine kinase)
- BRCA1 (BRCA1 DNA repair associated)
- CASP9 (caspase 9)
- CCNE1 (cyclin E1)
- CTNNB1 (catenin beta 1)
- EGF (epidermal growth factor)
- EGFR (epidermal growth factor receptor)
- ERBB2 (erb-b2 receptor tyrosine kinase 2)
- ESR1 (estrogen receptor 1)
- FGF1 (fibroblast growth factor 1)
- FGF2 (fibroblast growth factor 2)
- FGF8 (fibroblast growth factor 8)
- FOS (Fos proto-oncogene, AP-1 transcription factor subunit)
- GSK3B (glycogen synthase kinase 3 beta)
- HBEGF (heparin binding EGF like growth factor)
- HRAS (HRas proto-oncogene, GTPase)
- JUN (Jun proto-oncogene, AP-1 transcription factor subunit)
- KRAS (KRas proto-oncogene, GTPase)
- MAP2K4 (mitogen-activated protein kinase kinase 4)
- MAPK1 (mitogen-activated protein kinase 1)
- MAPK3 (mitogen-activated protein kinase 3)
- MAPK8 (mitogen-activated protein kinase 8)
- MDM2 (MDM2 proto-oncogene)
- MSLN (mesothelin)
- MTOR (mechanistic target of rapamycin kinase)
- MUC16 (mucin 16, cell surface associated)
- MYC (MYC proto-oncogene, bHLH transcription factor)
- NCOA3 (nuclear receptor coactivator 3)
- NRG1 (neuregulin 1)
- PIK3CA (phosphatidylinositol-4,5-bisphosphate 3-kinase catalytic subunit alpha)
- PTEN (phosphatase and tensin homolog)
- RAF1 (Raf-1 proto-oncogene, serine/threonine kinase)
- RPS6KB1 (ribosomal protein S6 kinase B1)
- SRC (SRC proto-oncogene, non-receptor tyrosine kinase)
- STAT3 (signal transducer and activator of transcription 3)
- TGFA (transforming growth factor alpha)
- TP53 (tumor protein p53)
